CDP-choline pathway (GO:0006657)
Homo sapiens, miEAA, GO Annotations indirect mature

microRNAs (40):
hsa-let-7b-5p, hsa-miR-1226-3p, hsa-miR-1302, hsa-miR-1321, hsa-miR-150-5p, hsa-miR-16-5p, hsa-miR-186-3p, hsa-miR-192-5p, hsa-miR-193b-5p, hsa-miR-197-3p, hsa-miR-2116-3p, hsa-miR-215-5p, hsa-miR-218-5p, hsa-miR-26a-5p, hsa-miR-3155a, hsa-miR-3155b, hsa-miR-3170, hsa-miR-375-3p, hsa-miR-4264, hsa-miR-4298, hsa-miR-4713-5p, hsa-miR-4739, hsa-miR-4756-5p, hsa-miR-484, hsa-miR-5004-5p,
hsa-miR-520g-3p, hsa-miR-520h, hsa-miR-532-3p, hsa-miR-5587-5p, hsa-miR-5681a, hsa-miR-622, hsa-miR-6741-3p, hsa-miR-6778-5p, hsa-miR-6801-5p, hsa-miR-6832-5p, hsa-miR-6849-3p, hsa-miR-6855-5p, hsa-miR-6890-5p, hsa-miR-7106-5p, hsa-miR-7154-3p
